microRNA: hsa-miR-576-5p
Species: Homo sapiens
Database: DIANA-TarBase v9

Targets supported by Chimeric fragments (1):
- RFXAP (regulatory factor X associated protein)

Targets supported by HITS-CLIP (71):
ABI2, ACVR1B, AFF4, AKIRIN1, APC, ATP2A2, ATXN1, ATXN3, B3GALNT1, BLTP1, BNIP2, CABYR, CACNA2D1, CASZ1, CENPF, CNST, CPSF6, ENSG00000258864, FOS, GOLGA4, GOLGB1, JARID2, KIF20B, LARS1, LRCH2,
MAP4K4, MAPK1, MTBP, MYCBP2, MYEF2, NAP1L4, NCOA2, NNT, NUMB, NUP188, PCSK2, PDE3B, PDZD2, PIK3CA, PMEPA1, PPA1, PPP1R9A, PPP2CA, PSME4, PTPN12, PXK, R3HDM2, RAB3GAP1, RAPH1, RBBP6,
RBL1, RNF13, RSBN1, SESN3, SIX4, SLITRK1, SMARCAD1, SORBS2, SQLE, SRSF7, SYCE3, TAOK1, TECPR2, TMPO, TRPC1, USO1, VKORC1L1, VPS13A, ZHX1, ZNF281, ZNF664

Targets supported by HITS-CLIP, PAR-CLIP (21):
- SUB1 (SUB1 regulator of transcription)
- MARCHF7 (membrane associated ring-CH-type finger 7)
- SFPQ (splicing factor proline and glutamine rich)
- DST (dystonin)
- ANKRD50 (ankyrin repeat domain 50)
- CCND1 (cyclin D1)
- SPTLC2 (serine palmitoyltransferase long chain base subunit 2)
- ARMC8 (armadillo repeat containing 8)
- STAG1 (STAG1 cohesin complex component)
- FMNL2 (formin like 2)
- DHX9 (DExH-box helicase 9)
- CSDE1 (cold shock domain containing E1)
- CDKN1A (cyclin dependent kinase inhibitor 1A)
- KARS1 (lysyl-tRNA synthetase 1)
- TRIM33 (tripartite motif containing 33)
- DICER1 (dicer 1, ribonuclease III)
- FZD8 (frizzled class receptor 8)
- MED13 (mediator complex subunit 13)
- KAT6A (lysine acetyltransferase 6A)
- STT3B (STT3 oligosaccharyltransferase complex catalytic subunit B)
- CALM2 (calmodulin 2)

Targets supported by PAR-CLIP (932):
AATF, ABCF1, ABHD3, ABI1, ABL2, ACACA, ACLY, ACTB, ACTN1, ADAR, ADGRG6, ADNP, ADRM1, AEN, AGAP1, AGO1, AGO2, AGPAT5, AHI1, AHNAK, AHR, AK2, AK4, AKAP11, AKAP12,
AKT1S1, ALAD, ANKIB1, ANKLE2, ANKRD11, ANKRD17, ANKRD26, ANLN, ANP32A, ANP32B, ANTXR1, ANXA5, AOPEP, AP1G1, AP2A1, AP3B1, AP3D1, APLP1, APP, ARCN1, ARFGAP1, ARHGAP29, ARID1A, ARID2, ASAP1,
ASB7, ASXL2, ATF3, ATP2B1, ATP5F1B, ATP5MJ, ATP6V1H, ATR, ATRX, AZI2, AZIN1, B4GALNT1, BABAM1, BACE2, BAG6, BAIAP2L1, BAZ1B, BAZ2B, BBX, BCL9L, BCR, BECN1, BIRC6, BLTP3A, BMP2,
BMPR2, BRD7, BRD8, BSG, BSN, BTAF1, BTG1, BUB1B, BUD31, C5orf46, CACNB1, CAMSAP1, CAMSAP2, CAMSAP3, CANX, CAP1, CAPN1, CAPN2, CAPRIN1, CAPRIN2, CAPZB, CASP3, CBX3, CCAR2, CCDC186,
CCDC51, CCDC6, CCN2, CCNC, CCNE2, CCNF, CCNK, CCNT1, CCT3, CCT4, CCT5, CD2AP, CD74, CD9, CDA, CDC23, CDC42, CDC42EP4, CDC5L, CDC6, CDK1, CDK6, CDKL1, CEBPZ, CEP162,
CEP57, CEP85, CERS2, CFAP47, CHD1, CHD4, CHD6, CHKA, CHMP4B, CKAP2, CLIP1, CLK4, CLOCK, CLPX, CLTC, CNIH4, CNOT1, CNOT8, CNOT9, CNP, COA7, COPA, COTL1, COX15, COX7B,
CPSF7, CREBBP, CRNKL1, CRTC2, CSF1, CSNK1A1, CSNK1D, CSNK1G1, CTNNB1, CTR9, CTTN, CTTNBP2NL, CUL2, CUX1, CWC15, CYP27A1, DCAF7, DCBLD2, DCUN1D3, DDB1, DDI2, DDX21, DDX23, DDX24, DDX42,
DDX5, DDX6, DEK, DENND4A, DENND4C, DERL2, DHDDS, DHX33, DHX34, DHX38, DIDO1, DKK1, DLG5, DNAAF10, DNAJA3, DNAJB1, DNAJB11, DNAJB14, DNAJC11, DOCK7, DPF2, DPM1, DSN1, DSP, DTL,
DUS1L, DUSP3, DUSP6, DYNC1H1, DYNLL2, EAF1, EBNA1BP2, ECD, EDC3, EDIL3, EDRF1, EED, EEF1AKMT4, EFNB2, EFTUD2, EHD2, EIF2AK2, EIF2B5, EIF2S1, EIF3A, EIF3B, EIF3D, EIF3L, EIF4A1, EIF4A3,
EIF4E2, EIF4G1, EIF4G2, EIF5, EIF5B, EMC9, ENAH, ENC1, ENO1, ENSG00000260836, EPAS1, ERBIN, ERC1, ERCC4, EREG, ESPL1, ESRP2, ETF1, EXOC5, EZR, F3, FAM111B, FAM13B, FAM193A, FAM199X,
FAM234A, FAN1, FAT1, FBXL19, FBXO30, FBXO31, FBXO42, FBXW2, FDX1, FERRY3, FGF2, FGFR1OP2, FHIP1B, FIGNL1, FKBP1A, FKBP4, FLNB, FLNC, FOSL2, FOXA1, FOXJ3, FOXK1, FOXK2, FRS2, FTL,
FUBP1, G3BP1, G3BP2, GABPB2, GALNT1, GALNT3, GARRE1, GATAD2A, GATAD2B, GBF1, GCC1, GCN1, GDF11, GFER, GHITM, GIGYF1, GIGYF2, GLTP, GLYR1, GMEB1, GNAI1, GNB1, GNB5, GOLM2, GOLT1B,
GPN3, GRAMD1B, GRK2, GSPT1, GTF3C4, GTF3C6, H1-4, H2AC8, H2AZ1, H2AZ2, HAPSTR1, HAT1, HAUS3, HBEGF, HDAC1, HDGF, HECTD1, HERC2, HERC4, HINT1, HIPK2, HIVEP2, HMGCS1, HNRNPA2B1, HNRNPA3,
HNRNPC, HNRNPH1, HNRNPH3, HNRNPK, HNRNPL, HNRNPM, HNRNPR, HNRNPUL2, HOOK3, HPS5, HSP90AB1, HSP90B1, HSPA4L, HSPA9, HSPD1, HUWE1, HYCC2, HYOU1, IARS1, IBTK, IDI1, IER3, IFT57, IGF2BP3, IKZF2,
IL1RAP, IL32, INCENP, INO80E, INTS14, IP6K2, IPO5, IQGAP1, IRS2, ITGA2, ITGAV, ITPRID2, IVNS1ABP, JADE2, JAG1, JAG2, JMJD1C, JMJD6, JMY, JPT2, JUP, KBTBD7, KCTD15, KDM3B, KDM4A,
KDM6A, KHNYN, KHSRP, KIAA0513, KIDINS220, KIF20A, KIF2C, KIF5B, KIFBP, KLC1, KLHL11, KLHL15, KLHL20, KLHL7, KLHL8, KNSTRN, KPNA1, KPNA4, KPNB1, KTN1, LAMB3, LAP3, LARP1, LCOR, LEMD3,
LHFPL2, LIMK1, LIN54, LLGL1, LLPH, LMAN1, LMNA, LMNB1, LMNB2, LMTK2, LPCAT1, LRBA, LRIF1, LRP1, LRP1B, LRP6, LRPPRC, LRR1, LRRC20, LSM11, LSM5, LTBR, LUC7L3, LUZP1, MACF1,
MACROH2A1, MANF, MAP1B, MAP2K3, MAP4, MAPK3, MAPK6, MAT2B, MATR3, MAX, MAZ, MBD2, MBNL1, MBNL2, MCM2, MCM4, MCM7, MDN1, MED13L, MEN1, METAP2, MFAP1, MFSD12, MGAT4B, MID1,
MLLT1, MMADHC, MPV17, MRI1, MRPL19, MRPL22, MRPL33, MRPL42, MRPL43, MRPS17, MSL1, MSX1, MT-ATP6, MT-CO3, MT-ND3, MTCL1, MTDH, MTHFD2, MTIF2, MTMR4, MVP, MXD1, MYC, MYH10, MYH9,
MYOF, NAA15, NACA, NACC1, NARS1, NASP, NBL1, NCAPG, NCAPH, NCBP2AS2, NCKAP1, NCOA3, NCOA6, NDC80, NDUFA6, NDUFB6, NDUFB9, NELFCD, NF2, NFAT5, NFIB, NFIL3, NFIX, NHP2, NHS,
NIBAN2, NIFK, NIPBL, NKRF, NME1-NME2, NOLC1, NONO, NPAT, NPHP3, NQO1, NR3C1, NR4A2, NRAS, NRBP1, NRDC, NRGN, NRP1, NSMCE2, NUCLEOLIN, NUDCD3, NUDT21, NUDT3, NUFIP2, NUP107, NUP153,
NUP155, NUP160, NUP85, NVL, ODC1, OGFOD1, OGT, OSBP, OSGIN2, OTUD5, OTUD6B, P4HB, PA2G4, PABPN1, PACS2, PAFAH1B2, PALS1, PAM, PAN2, PARD6B, PARP1, PCBD1, PCBP1, PCM1, PCNA,
PCNX1, PCNX2, PCNX3, PDCD7, PDIA4, PDP1, PDRG1, PDZD8, PELP1, PEX19, PFAS, PFDN4, PFN1, PGD, PHAX, PHF14, PHLDA1, PKM, PKN1, PKN2, PLK2, PNN, PNP, PODXL, POF1B,
POLR1D, POLR2B, POLR2L, POLR3A, PPARGC1B, PPIB, PPM1A, PPM1D, PPP1CB, PPP1CC, PPP1R10, PPP1R11, PPP1R26, PPP1R3B, PPP1R9B, PPP2R2A, PPP2R5C, PPP2R5E, PPP3R1, PPP4R2, PPP4R3A, PPT1, PREPL, PROCR, PROSER1,
PRPF31, PRPF40A, PRPF6, PRPF8, PRRC2C, PRSS23, PSD3, PSMB2, PSMC2, PSMD4, PSMD7, PSMF1, PTPN1, PTPN21, PUM1, PUM2, PWWP2A, PYGL, QRICH1, QSER1, RAB10, RAB14, RAB1A, RAB23, RAB3B,
RAB8A, RABEP1, RABEPK, RACGAP1, RAD21, RAD54L2, RANBP1, RAP1GAP2, RAPGEF2, RARS2, RBBP5, RBBP8, RBM15, RBM15B, RBM17, RBM25, RBM3, RBM33, RBM39, RC3H2, RCAN1, RCOR1, REPIN1, RERE, RFTN1,
RFX7, RHOV, RIC8A, RIC8B, RIF1, RIMOC1, RLIM, RMND5A, RNF111, RNF20, RNF213, RNF40, RNMT, ROR1, RPL11, RPL4, RPN1, RPRD2, RPS19, RPS3A, RPS6KA5, RPS8, RRAGD, RRBP1, RRP12,
RRP15, RSF1, RSRC2, RWDD1, RYBP, SAE1, SAP130, SAP18, SARAF, SART3, SBK1, SC5D, SCAF8, SDC4, SEC16A, SEC24D, SEC61A1, SEC62, SECISBP2L, SELENOS, SELENOW, SEM1, SEMA7A, SEPTIN7, SERBP1,
SESN2, SET, SETD1B, SETD2, SETD5, SETD7, SF3A3, SF3B1, SF3B3, SGMS2, SH2D4A, SH3BP5L, SIAH2, SIM2, SIN3A, SIPA1L1, SIPA1L3, SKI, SLBP, SLC10A4, SLC16A1, SLC1A6, SLC20A1, SLC25A16, SLC25A32,
SLC25A40, SLC26A11, SLC35A4, SLC35H1, SLC38A1, SLC38A2, SLC39A1, SLC39A9, SLC3A2, SLC7A1, SLC9A5, SLTM, SMAD2, SMARCA5, SMC1A, SMC2, SMG1, SMIM15, SMNDC1, SNAPC1, SND1, SNF8, SNRPD3, SNRPG, SNTB2,
SNX31, SOCS5, SOCS7, SP1, SP100, SPAG9, SPEN, SPICE1, SPIN1, SPTLC1, SPTY2D1, SRCAP, SREBF1, SRI, SRRM2, SRSF10, SRSF3, SSRP1, ST6GAL1, STAT3, STC2, STK25, STK3, STK35, STK4,
STMN1, STRAP, STRBP, SUCO, SUMF2, SYNPO, TAF7, TANC2, TARDBP, TBC1D14, TCERG1, TCF7L2, TENT4A, TERF2IP, TET3, TFE3, TFIP11, TIMP2, TJAP1, TM4SF1, TMBIM1, TMED10, TMED5, TMEM106B, TMEM192,
TMEM207, TMEM242, TMEM260, TMEM50A, TMSB4X, TNKS2, TNPO1, TNRC6A, TNRC6C, TOP1, TOPBP1, TOR1AIP1, TPD52L2, TPM1, TPM3, TPP1, TPR, TRAP1, TRAPPC8, TRIAP1, TRIM21, TRIM23, TRIM27, TRIM28, TRIM8,
TRIP10, TRMT112, TROAP, TSLIG2, TTN, TUBA1B, TUBA1C, TUBA4A, TUBB, TUBGCP2, TUFM, TULP4, TXLNG, TXNDC5, TXNL1, TXNRD1, UBAP2L, UBE2D3, UBE2I, UBE4A, UBE4B, UBN2, UBR3, UBR4, UBR5,
UBXN6, UFD1, UGP2, UPF1, UQCRC2, URI1, USP31, USP34, USP42, USP46, USP5, UTP15, UTP4, UTRN, VAC14, VAMP4, VAPB, VCAN, VCL, VCP, VDAC1, VEZF1, VPS13C, VPS13D, VPS4A,
VPS50, VPS72, WAC, WASHC2A, WBP2, WDR46, WLS, WNK1, WNT2B, WWC1, WWP1, XPC, XPO1, XPO4, XPO7, XPOT, YBX3, YES1, YJU2, YTHDC1, YTHDF3, YWHAG, YY1, ZBED6, ZBTB1,
ZBTB35, ZBTB7A, ZC3H13, ZC3H15, ZC3HAV1, ZCCHC14, ZCCHC3, ZFHX3, ZFHX4, ZFP36L2, ZFP91, ZFR, ZFYVE1, ZIC5, ZMAT2, ZNF165, ZNF277, ZNF28, ZNF318, ZNF407, ZNF428, ZNF462, ZNF592, ZNF609, ZNF623,
ZNF644, ZNF646, ZNF766, ZNF768, ZNF804A, ZRANB1, ZZZ3

Targets supported by PAR-CLIP, qCLASH (2):
HSP90AA1, SSH1

Targets supported by qCLASH (3):
- LONP2 (lon peptidase 2, peroxisomal)
- RPLP1 (ribosomal protein lateral stalk subunit P1)
- TMEM107 (transmembrane protein 107)
